Organism: Staphylococcus aureus USA300
Source: iModulonDB, dataset staph_precise165
Method: independent component analysis of an RNA expression compendium
Expression variance explained: 0.33%

Member genes:
- USA300HOU_RS01180: hypothetical protein
- fadA (USA300HOU_RS01190): acetyl-CoA acetyltransferase [Lipid transport and metabolism]
- fadB (USA300HOU_RS01195): 3-hydroxyacyl-CoA dehydrogenase [Lipid transport and metabolism]
- fadD (USA300HOU_RS01200): glutaryl-CoA dehydrogenase [Lipid transport and metabolism]
- fadE (USA300HOU_RS01205): long-chain-fatty-acid--CoA ligase [Lipid transport and metabolism]
- fadX (USA300HOU_RS01210): acyl CoA:acetate/3-ketoacid CoA transferase [Lipid transport and metabolism]
- USA300HOU_RS13850: membrane protein [Function unknown]

iModulon: FadR iModulon
Function: Misc. Metabolism
Category: regulatory
